Organism: Homo sapiens
Source: Enrichr library Rummagene transcription factors
Set type: gene sets mined from supplementary tables of open-access papers
Resource: https://rummagene.com/

Genes (327):
ACAA2 ACOT13 ACSL3 ACSL5 ACTB ADAM28 ADH1A ADH1B ADH1C AFP AIG1 AKAP7 ALB ALCAM ALDH18A1 ALDH1A1 ALDH2 ANXA1 ANXA13 AOPEP APEX1 APOL1 APOL2 AQP3 ARL4A
ATP1B1 ATP5F1B ATP5MC3 ATP5MJ ATP5MK ATP5PB ATP5PF ATP6V1F BASP1 BLCAP BLVRB BNIP3 BPNT2 C1QBP CA9 CADM1 CALM1 CALR CAMK2N1 CCL15 CCL20 CCL23 CCNB1IP1 CCND2 CCNG1
CD47 CD81 CD9 CDA CDH17 CDH6 CDKN2A CDX2 CEACAM1 CEACAM5 CEACAM6 CEACAM7 CEBPB CEMIP CFH CFI CHCHD10 CHD3 CHMP2B CHPT1 CISD1 CKB CLDN1 CLDN18 CLRN3
CMBL COX5A COX6C COX7C COXFA4 CPD CRABP2 CRYL1 CTNNB1 CTSD CTSE CXADR CYP2B6 DBI DCTN3 DDAH2 DHRS3 DPP4 DPYSL2 DUSP6 ECI2 EEF1A1 EEF1A1P5 EEF1B2 EIF3E
ELF3 EMP1 EPB41L2 EPCAM ETFA ETHE1 FABP1 FABP5 FABP5P3 FAM221A FAT1 FBXO2 FHL2 FOS FOXA2 FUT8 GABARAP GABRA2 GALNT1 GC GCNT3 GCSH GDA GGH GLRX
GPA33 GPRC5A GPRC5C GPX8 GSN GSTO1 HABP2 HEBP1 HIF3A HIGD1A HINT1 HKDC1 HLA-DRB1 HLA-DRB3 HLA-DRB4 HLA-DRB5 HM13 HMGCS2 HNF4A HPGD HSD17B11 HSD17B2 HSPD1 HSPE1 ID1
ID2 ID3 IFITM2 IFITM3 IGFBP3 IGFBP7 IL18 IMPA2 INO80C ITGA6 ITGB6 ITIH2 ITM2B ITM2C JPT1 JUNB KLF2 KRT18 KRT23 KRT8 LAMB3 LDHA LGALS1 LGALS3 LGALS3BP
LGALS4 LMO4 LSM5 MALL MDK MEIS2 MEP1A MGST2 MLPH MMP1 MNDA MSMO1 MTTP MUC1 MUC13 MUC5AC MYL12A MYL12B NACA NDUFAB1 NFE2L3 NFIB NFKBIA NFKBIZ NMB
NPM1 NR2F2 ONECUT1 OSBPL1A PAICS PARM1 PCSK9 PDLIM1 PEBP1 PGM2L1 PHGR1 PKDCC PLA2G10 PLAAT3 PLAC8 PLAUR PPA1 PPARG PPDPF PPIC PRDX1 PRDX6 PRELID1 PREP PRR13
PRR15L PRSS1 PRSS2 PRSS3 PRSS3P2 PSCA PSG1 PSG3 PSG4 PSG6 PSG7 PSG8 PSG9 PTGR1 PXDN PYHIN1 RAN RBP1 REG4 RHOC RNF186 ROCK2 RPL22L1 S100A10 S100A16
S100A4 SBF2 SCD SCGN SCNN1A SDCBP SERPINA5 SERPINB1 SERPINB9 SERPINE2 SF3B6 SIAE SKIL SLC17A4 SLC20A1 SLC25A3 SLC40A1 SLC51A SLC7A7 SLC9D1 SLPI SMIM3 SMPDL3A SORL1 SOX4
SPINK1 SPOCK2 SPP1 SSBP1 STK38L SUCLG1 SULF2 SULT1E1 SYNE2 SYNGR2 TACSTD2 TAGLN2 TDP2 TFF3 TFPI2 TGFBR2 TIMP2 TM4SF4 TMED9 TMEM176A TMEM97 TOB1 TOMM20 TOMM7 TOX3
TPBG TSPAN13 TSPAN15 TSPAN8 TUBA1A TXN TYMS UBB UCP2 UGT2B10 UGT2B11 UGT2B15 UGT2B17 UGT2B28 UGT2B4 UGT2B7 UPK1B UQCRH UQCRHL VCAN VDAC2 VIL1 VSIG2 WFDC2 XRCC4
ZFP36L1 ZFP36L2

Set: PMC8208823-mmc2.xlsx-CDX2-KO Epithelial DEG-feature CDX2
Study: PMC8208823
